TG(16:0/22:4(7Z,10Z,13Z,16Z)/18:3(9Z,12Z,15Z))
Homo sapiens, Harmonizome dataset HMDB Metabolites of Enzymes

Link: http://www.hmdb.ca/metabolites/HMDB44438
Set type: metabolite
Association: protein-metabolite associations by manual literature curation
Measurement: association by literature curation

Genes (34):
SLC27A1 LIPG APOE APOA1 PNLIP LIPF LIPA APOA5 CPT2 CETP CES1 DGAT1 LIPE APOC3 PNPLA3 PLB1 CD36 DGAT2 MOGAT2 PNPLA4 CPT1A CPT1B MOGAT1 APOB MGLL
MOGAT3 APOA4 PNLIPRP1 LPL PNLIPRP2 MTTP LIPC CEL P4HB
